encephalomyelitis
Homo sapiens, Alliance of Genome Resources disease annotations

A general term indicating inflammation of the BRAIN and SPINAL CORD, often used to indicate an infectious process, but also applicable to a variety of autoimmune and toxic-metabolic conditions. There is significant overlap regarding the usage of this term and ENCEPHALITIS in the literature.

Identifier: DOID:640
Synonyms: encephalitis &/or myelitis; inflammatory encephalomyelitis; myeloencephalitis
Parent terms: is a central nervous system disease; is a Inflammation
Child terms with annotated genes: acute disseminated encephalomyelitis (5); chronic fatigue syndrome (14)
Evidence codes: IDA direct assay; IEA electronic annotation; IEP expression pattern; IMP mutant phenotype

Associated genes (117):
- A2M (alpha-2-macroglobulin): implicated via orthology, IEA based on A2m (Rno)
- ADAM17 (ADAM metallopeptidase domain 17): marker via orthology, IEA based on Adam17 (Rno)
- AIF1 (allograft inflammatory factor 1): marker via orthology, IEA based on Aif1 (Rno)
- AKAP12 (A-kinase anchoring protein 12): marker via orthology, IEA based on Akap12 (Rno)
- ANXA1 (annexin A1): marker via orthology, IEA based on Anxa1 (Rno)
- APOE (apolipoprotein E): marker via orthology, IEA based on Apoe (Rno)
- AQP4 (aquaporin 4): marker via orthology, IEA based on Aqp4 (Rno)
- B2M (beta-2-microglobulin): marker, IEP PMID:1402029
- BDNF (brain derived neurotrophic factor): marker via orthology, IEA based on Bdnf (Rno)
- C3 (complement C3): marker via orthology, IEA based on C3 (Rno)
- C6 (complement C6): implicated via orthology, IEA based on C6 (Rno)
- CACNA1B (calcium voltage-gated channel subunit alpha1 B): marker via orthology, IEA based on Cacna1b (Rno)
- CASP3 (caspase 3): marker via orthology, IEA based on Casp3 (Rno)
- CASP8 (caspase 8): marker via orthology, IEA based on Casp8 (Rno)
- CASP9 (caspase 9): marker via orthology, IEA based on Casp9 (Rno)
- CAV3 (caveolin 3): marker via orthology, IEA based on Cav3 (Rno)
- CCL1 (C-C motif chemokine ligand 1): marker via orthology, IEA based on Ccl1 (Rno)
- CCL11 (C-C motif chemokine ligand 11): marker via orthology, IEA based on Ccl11 (Rno)
- CCL13 (C-C motif chemokine ligand 13): marker via orthology, IEA based on Ccl11 (Rno)
- CCL18 (C-C motif chemokine ligand 18): marker via orthology, IEA based on Ccl3 (Rno)
- CCL2 (C-C motif chemokine ligand 2): marker via orthology, IEA based on Ccl2 (Rno)
- CCL3 (C-C motif chemokine ligand 3): marker via orthology, IEA based on Ccl3 (Rno)
- CCL3L1 (C-C motif chemokine ligand 3 like 1): marker via orthology, IEA based on Ccl3 (Rno)
- CCL3L3 (C-C motif chemokine ligand 3 like 3): marker via orthology, IEA based on Ccl3 (Rno)
- CCL5 (C-C motif chemokine ligand 5): marker via orthology, IEA based on Ccl5 (Rno)
- CCR1 (C-C motif chemokine receptor 1): implicated via orthology, IEA based on Ccr1 (Rno)
- CCR2 (C-C motif chemokine receptor 2): marker via orthology, IEA based on Ccr2 (Rno)
- CCR5 (C-C motif chemokine receptor 5): marker via orthology, IEA based on Ccr5 (Rno)
- CD28 (CD28 molecule): implicated via orthology, IEA based on Cd28 (Rno)
- CD4 (CD4 molecule): implicated via orthology, IEA based on Cd4 (Rno)
- CD80 (CD80 molecule): implicated via orthology, IEA based on Cd80 (Rno)
- CD86 (CD86 molecule): marker via orthology, IEA based on Cd86 (Rno)
- CIITA (class II major histocompatibility complex transactivator): implicated via orthology, IEA based on Ciita (Rno)
- CNP (2',3'-cyclic nucleotide 3' phosphodiesterase): implicated via orthology, IEA based on Cnp (Rno)
- CPB2 (carboxypeptidase B2): marker via orthology, IEA based on Cpb2 (Rno)
- CSPG4 (chondroitin sulfate proteoglycan 4): marker via orthology, IEA based on Cspg4 (Rno)
- CTLA4 (cytotoxic T-lymphocyte associated protein 4): implicated, IMP PMID:9379015
- CTSC (cathepsin C): marker via orthology, IEA based on Ctsc (Rno)
- CX3CL1 (C-X3-C motif chemokine ligand 1): marker via orthology, IEA based on Cx3cl1 (Rno)
- CX3CR1 (C-X3-C motif chemokine receptor 1): marker via orthology, IEA based on Cx3cr1 (Rno)
- CXCR3 (C-X-C motif chemokine receptor 3): implicated via orthology, IEA based on Cxcr3 (Rno)
- DAB2 (DAB adaptor protein 2): marker via orthology, IEA based on Dab2 (Rno)
- ENTPD1 (ectonucleoside triphosphate diphosphohydrolase 1): marker via orthology, IEA based on Entpd1 (Rno)
- FASLG (Fas ligand): implicated, IMP PMID:10944459
- FGF2 (fibroblast growth factor 2): marker via orthology, IEA based on Fgf2 (Rno)
- FLT1 (fms related receptor tyrosine kinase 1): implicated, IDA PMID:18721816
- GHRL (ghrelin and obestatin prepropeptide): implicated via orthology, IEA based on Ghrl (Rno)
- GPX3 (glutathione peroxidase 3): marker via orthology, IEA based on Gpx3 (Rno)
- HAVCR2 (hepatitis A virus cellular receptor 2): marker via orthology, IEA based on Havcr2 (Rno)
- HLA-DQA1 (major histocompatibility complex, class II, DQ alpha 1): implicated via orthology, IEA based on RT1-Ba (Rno)
- HLA-DQA2 (major histocompatibility complex, class II, DQ alpha 2): implicated via orthology, IEA based on RT1-Ba (Rno)
- HLA-DQB1 (major histocompatibility complex, class II, DQ beta 1): implicated, IMP PMID:16194572 | implicated via orthology, IEA based on RT1-Bb (Rno)
- HLA-DQB2 (major histocompatibility complex, class II, DQ beta 2): implicated via orthology, IEA based on RT1-Bb (Rno)
- HLA-DRA (major histocompatibility complex, class II, DR alpha): implicated, IMP PMID:8676084
- HLA-DRB1 (major histocompatibility complex, class II, DR beta 1): implicated, IMP PMID:16194572
- HMGCR (3-hydroxy-3-methylglutaryl-CoA reductase): implicated via orthology, IEA based on Hmgcr (Rno)
- IFNB1 (interferon beta 1): implicated via orthology, IEA based on Ifnb1 (Rno)
- IGF1 (insulin like growth factor 1): implicated, IDA PMID:7541143
- IKZF4 (IKAROS family zinc finger 4): implicated via orthology, IEA based on Ikzf4 (Mmu)
- IL10 (interleukin 10): implicated via orthology, IEA based on Il10 (Rno)
- IL10RA (interleukin 10 receptor subunit alpha): marker via orthology, IEA based on Il10ra (Rno)
- IL12B (interleukin 12B): marker via orthology, IEA based on Il12b (Rno)
- IL13 (interleukin 13): implicated, IMP PMID:7523520
- IL16 (interleukin 16): implicated via orthology, IEA based on Il16 (Rno)
- IL17A (interleukin 17A): marker via orthology, IEA based on Il17a (Rno)
- IL18 (interleukin 18): implicated via orthology, IEA based on Il18 (Rno)
- IL18R1 (interleukin 18 receptor 1): marker via orthology, IEA based on Il18r1 (Rno)
- IL1RN (interleukin 1 receptor antagonist): implicated, IDA PMID:7593560
- IL21 (interleukin 21): implicated via orthology, IEA based on Il21 (Rno)
- IL22 (interleukin 22): marker via orthology, IEA based on Il22 (Rno)
- IL2RA (interleukin 2 receptor subunit alpha): marker via orthology, IEA based on Il2ra (Rno)
- IL32 (interleukin 32): implicated, IMP PMID:26564962
- IL4 (interleukin 4): marker via orthology, IEA based on Il4 (Rno)
- IL6 (interleukin 6): marker via orthology, IEA based on Il6 (Rno)
- ITGA4 (integrin subunit alpha 4): implicated via orthology, IEA based on Itga4 (Rno)
- JAK3 (Janus kinase 3): implicated via orthology, IEA based on Jak3 (Rno)
- LTA (lymphotoxin alpha): marker via orthology, IEA based on Lta (Rno)
- MAG (myelin associated glycoprotein): marker via orthology, IEA based on Mag (Rno)
- MAPT (microtubule associated protein tau): implicated via orthology, IEA based on Mapt (Rno)
- MBP (myelin basic protein): implicated, IMP PMID:12811845; IDA PMID:16285900
- MDK (midkine): marker via orthology, IEA based on Mdk (Rno)
- MMP2 (matrix metallopeptidase 2): implicated via orthology, IEA based on Mmp2 (Rno)
- MMP7 (matrix metallopeptidase 7): marker via orthology, IEA based on Mmp7 (Rno)
- MMP9 (matrix metallopeptidase 9): marker via orthology, IEA based on Mmp9 (Rno)
- MOG (myelin oligodendrocyte glycoprotein): implicated via orthology, IEA based on Mog (Rno) | implicated, IDA PMID:14624757
- NCAM1 (neural cell adhesion molecule 1): marker via orthology, IEA based on Ncam1 (Rno)
- NEFL (neurofilament light chain): marker via orthology, IEA based on Nefl (Rno)
- NGF (nerve growth factor): marker via orthology, IEA based on Ngf (Rno)
- NGFR (nerve growth factor receptor): marker via orthology, IEA based on Ngfr (Rno)
- NTRK1 (neurotrophic receptor tyrosine kinase 1): marker via orthology, IEA based on Ntrk1 (Rno)
- OLIG2 (oligodendrocyte transcription factor 2): marker via orthology, IEA based on Olig2 (Rno)
- PDGFB (platelet derived growth factor subunit B): implicated via orthology, IEA based on Pdgfb (Rno)
- PDGFRA (platelet derived growth factor receptor alpha): implicated via orthology, IEA based on Pdgfra (Rno)
- PDGFRB (platelet derived growth factor receptor beta): implicated via orthology, IEA based on Pdgfrb (Rno)
- PLP1 (proteolipid protein 1): implicated, IMP PMID:12811845
- PTGS1 (prostaglandin-endoperoxide synthase 1): marker via orthology, IEA based on Ptgs1 (Rno)
- PTGS2 (prostaglandin-endoperoxide synthase 2): marker via orthology, IEA based on Ptgs2 (Rno)
- PTN (pleiotrophin): marker via orthology, IEA based on Ptn (Rno)
- QKI (QKI, KH domain containing RNA binding): marker via orthology, IEA based on Qki (Rno)
- RANGRF (RAN guanine nucleotide release factor): implicated via orthology, IEA based on Rangrf (Rno)
- RHOA (ras homolog family member A): marker via orthology, IEA based on Rhoa (Rno)
- SHH (sonic hedgehog signaling molecule): marker via orthology, IEA based on Shh (Rno)
- SLPI (secretory leukocyte peptidase inhibitor): implicated via orthology, IEA based on Slpi (Rno)
- SNCB (synuclein beta): implicated via orthology, IEA based on Sncb (Rno)
- SPP1 (secreted phosphoprotein 1): implicated via orthology, IEA based on Spp1 (Rno)
- SRSF9 (serine and arginine rich splicing factor 9): implicated, IDA PMID:20616573
- STAT1 (signal transducer and activator of transcription 1): marker via orthology, IEA based on Stat4 (Rno)
- STAT4 (signal transducer and activator of transcription 4): marker via orthology, IEA based on Stat4 (Rno)
- TBX21 (T-box transcription factor 21): marker via orthology, IEA based on Tbx21 (Rno)
- TGFB1 (transforming growth factor beta 1): marker via orthology, IEA based on Tgfb1 (Rno)
- TGFB2 (transforming growth factor beta 2): marker via orthology, IEA based on Tgfb2 (Rno)
- TIMP3 (TIMP metallopeptidase inhibitor 3): marker via orthology, IEA based on Timp3 (Rno)
- TLR2 (toll like receptor 2): marker via orthology, IEA based on Tlr2 (Rno)
- TLR4 (toll like receptor 4): marker via orthology, IEA based on Tlr4 (Rno)
- TNF (tumor necrosis factor): marker via orthology, IEA based on Tnf (Rno)
- VCAM1 (vascular cell adhesion molecule 1): implicated via orthology, IEA based on Vcam1 (Rno)
- VEGFA (vascular endothelial growth factor A): marker, IEP PMID:17083617 | implicated via orthology, IEA based on Vegfa (Rno)

Further genes annotated to more specific terms (11):
- DISC1 (DISC1 scaffold protein)
- PRF1 (perforin 1)
- HLA-DRB5 (major histocompatibility complex, class II, DR beta 5)
- TRPC6 (transient receptor potential cation channel subfamily C member 6)
- REN (renin)
- IFNG (interferon gamma)
- CXCL9 (C-X-C motif chemokine ligand 9)
- CCL24 (C-C motif chemokine ligand 24)
- SERPINF1 (serpin family F member 1)
- KIR3DS1 (killer cell immunoglobulin like receptor, three Ig domains and short cytoplasmic tail 1)
- SLC6A4 (solute carrier family 6 member 4)
